Organism: Homo sapiens
Source: Harmonizome dataset HMDB Metabolites of Enzymes
Set type: metabolite
Association: protein-metabolite associations by manual literature curation
Measurement: association by literature curation

Genes (34):
APOA1, APOA4, APOA5, APOB, APOC3, APOE, CD36, CEL, CES1, CETP, CPT1A, CPT1B, CPT2, DGAT1, DGAT2, LIPA, LIPC, LIPE, LIPF, LIPG, LPL, MGLL, MOGAT1, MOGAT2, MOGAT3,
MTTP, P4HB, PLB1, PNLIP, PNLIPRP1, PNLIPRP2, PNPLA3, PNPLA4, SLC27A1

Gene set: TG(20:2n6/22:5(4Z,7Z,10Z,13Z,16Z)/20:3n6)
Link: http://www.hmdb.ca/metabolites/HMDB53551
